D-amino acid catabolic process
Dictyostelium discoideum, Gene Ontology annotations

The chemical reactions and pathways resulting in the breakdown of D-amino acids, the D-enantiomers of amino acids.

Identifier: GO:0019478
Synonyms: D-amino acid breakdown; D-amino acid catabolism; D-amino acid degradation
Parent terms: is a amino acid catabolic process; is a non-proteinogenic amino acid catabolic process
Child terms with annotated genes: D-serine catabolic process (2)
Aspect: biological process
Evidence codes: IBA biological aspect of ancestor; IEA electronic annotation; ISS sequence or structural similarity

Genes annotated directly (3):
- ddo-1 (D-amino-acid:oxygen oxidoreductase): involved in, IEA; ISS; IBA
- ddo-2 (D-amino-acid:oxygen oxidoreductase): involved in, IEA; ISS; IBA
- dtd (D-tyrosyl-tRNA deacylase): acts upstream of or within, ISS

Further genes annotated to more specific terms (2):
DDB_G0279015, srr
